anaphase-promoting complex
Homo sapiens, Harmonizome dataset GO Cellular Component Annotations 2025

A ubiquitin ligase complex that degrades mitotic cyclins and anaphase inhibitory protein, thereby triggering sister chromatid separation and exit from mitosis. Substrate recognition by APC occurs through degradation signals, the most common of which is termed the Dbox degradation motif, originally discovered in cyclin B. (Gene Ontology, GO_0005680)

Link: http://amigo.geneontology.org/amigo/term/GO:0005680
Set type: cellular component
Association: gene-cellular component associations from curated gene annotations
Measurement: association by literature curation

Genes (22):
ANAPC1, ANAPC10, ANAPC11, ANAPC13, ANAPC15, ANAPC16, ANAPC2, ANAPC4, ANAPC5, ANAPC7, BUB1B, CDC16, CDC20, CDC20B, CDC23, CDC26, CDC27, CUL7, FZR1, MAD2L2, UBE2C, UBE2S
